# NAD+ kinase activity

Organism: Nakaseomyces glabratus CBS 138
Source: Gene Ontology annotations
Aspect: molecular function
Evidence codes: IEA electronic annotation

Catalysis of the reaction: ATP + NAD+ = ADP + H+ + NADP+.

Genes annotated directly (1):
- CAGL0G02893g: enables, IEA

Identifier: GO:0003951
Synonyms: NAD kinase activity
Parent terms: is a kinase activity; is a phosphotransferase activity, alcohol group as acceptor
